erbb3
Homo sapiens, Harmonizome dataset GeneRIF Biological Term Annotations

erb-b2 receptor tyrosine kinase 3. This gene encodes a member of the epidermal growth factor receptor (EGFR) family of receptor tyrosine kinases. This membrane-bound protein has a neuregulin binding domain but not an active kinase domain. It therefore can bind this ligand but not convey the signal into the cell through protein phosphorylation. However, it does form heterodimers with other EGF receptor family members which do have kinase activity. Heterodimerization leads to the activation of pathways which lead to cell proliferation or differentiation. Amplification of this gene and/or overexpression of its protein have been reported in numerous cancers, including prostate, bladder, and breast tumors. Alternate transcriptional splice variants encoding different isoforms have been characterized. One isoform lacks the intermembrane region and is secreted outside the cell. This form acts to modulate the activity of the membrane-bound form. Additional splice variants have also been reported, but they have not been thoroughly characterized. [provided by RefSeq, Jul 2008] (NCBI Entrez Gene Database, 2065)

Set type: biological term
Association: gene-biological term associations from literature-supported statements describing functions of genes
Measurement: association by literature curation

Genes (45):
- ADAM17 (ADAM metallopeptidase domain 17)
- AKT1 (AKT serine/threonine kinase 1)
- AKT3 (AKT serine/threonine kinase 3)
- ARF6 (ARF GTPase 6)
- BMX (BMX non-receptor tyrosine kinase)
- CADM1 (cell adhesion molecule 1)
- CDKN2A (cyclin dependent kinase inhibitor 2A)
- EGF (epidermal growth factor)
- EGFR (epidermal growth factor receptor)
- ERBB2 (erb-b2 receptor tyrosine kinase 2)
- ERBB3 (erb-b2 receptor tyrosine kinase 3)
- ERBB4 (erb-b2 receptor tyrosine kinase 4)
- FGFR1 (fibroblast growth factor receptor 1)
- FLOT1 (flotillin 1)
- FLOT2 (flotillin 2)
- FOXD3 (forkhead box D3)
- GDF15 (growth differentiation factor 15)
- IGF1R (insulin like growth factor 1 receptor)
- IRS1 (insulin receptor substrate 1)
- ITGA6 (integrin subunit alpha 6)
- ITGAV (integrin subunit alpha V)
- ITGB4 (integrin subunit beta 4)
- ITGB5 (integrin subunit beta 5)
- LRIG1 (leucine rich repeats and immunoglobulin like domains 1)
- LRIG3 (leucine rich repeats and immunoglobulin like domains 3)
- MET (MET proto-oncogene, receptor tyrosine kinase)
- MIR125B1 (microRNA 125b-1)
- MIR205 (microRNA 205)
- MIR22 (microRNA 22)
- MIR451A (microRNA 451a)
- MUC4 (mucin 4, cell surface associated)
- NR5A1 (nuclear receptor subfamily 5 group A member 1)
- NRG1 (neuregulin 1)
- P2RY2 (purinergic receptor P2Y2)
- PA2G4 (proliferation-associated 2G4)
- PIK3CA (phosphatidylinositol-4,5-bisphosphate 3-kinase catalytic subunit alpha)
- PIK3CG (phosphatidylinositol-4,5-bisphosphate 3-kinase catalytic subunit gamma)
- PPP1R1B (protein phosphatase 1 regulatory inhibitor subunit 1B)
- RNF41 (ring finger protein 41)
- SH2B3 (SH2B adaptor protein 3)
- SOST (sclerostin)
- SOX10 (SRY-box transcription factor 10)
- TFAP2C (transcription factor AP-2 gamma)
- VEGFA (vascular endothelial growth factor A)
- ZNF217 (zinc finger protein 217)
